# Atrophy of tongue

Organism: Homo sapiens
Source: DisGeNET, all sources
Class: Disease or Syndrome

Score 0.1 to 0.3 (9):
- NOP56 (NOP56 ribonucleoprotein)
- COL7A1 (collagen type VII alpha 1 chain)
- FRG1 (FSHD region gene 1)
- GSN (gelsolin)
- EXOSC3 (exosome component 3)
- SH3TC2 (SH3 domain and tetratricopeptide repeats 2)
- PANK2 (pantothenate kinase 2)
- SLC52A3 (solute carrier family 52 member 3)
- KY (kyphoscoliosis peptidase)

Score below 0.1, mostly text-mined (1):
- SOD1 (superoxide dismutase 1)

UMLS: C0241423
